Disease: complement component 4B deficiency
Species: Xenopus tropicalis
Database: Alliance of Genome Resources disease annotations
Description: A complement deficiency that is characterized by recurrent bacterial infections, caused by C4B deficiency.
Identifier: DOID:0060298
Synonyms: C4BD; C4B DEFICIENCY
Parent terms: is a complement deficiency
Evidence codes: IEA electronic annotation

Associated genes (1):
- c4a (complement C4A (Rodgers blood group)): implicated via orthology, IEA based on C4B (Hsa)
